ZHX1 (zinc fingers and homeoboxes 1)
Homo sapiens, ChEA3 tissue library, lymphatic

Content: genes co-expressed with the factor in samples of this tissue

Co-expressed genes (300):
EXOC5 KCTD3 TRUB1 TCAF1 KIF5B LARP4 TJP1 DCTN4 SLK TMTC3 IMPACT BPNT2 FNBP1L ECPAS IBTK CTBP2 TEX2 CLTC SLC9D1 CDC42BPA ITPRID2 TWSG1 TWF1 NUCKS1 RFK
ZFYVE16 TXNRD3 PDLIM5 SCARB2 NBR1 CAMSAP2 SOCS6 MAP4K3 TMED7 ABCE1 SEC23A REEP3 ERI2 BMPR2 UACA MAP1B LMAN1 NUP133 CYFIP1 TANC1 LIN7A EDEM3 RNF11 WWC2 RAVER2
CAPRIN1 RBFOX2 PIK3C2A ZNF664 TBCEL AGPS CNTLN ATP8B1 ZBED8 CRYBG3 GOLIM4 LRP6 C5orf24 PANK3 ARL1 HDLBP DYNC2H1 KIF1B BEX3 ATE1 SEPTIN11 PCDHGA2 FAM114A1 RANBP2 MYO1B
STK38L APPBP2 RB1CC1 SETD7 NCKAP1 YES1 AADAT SAMD13 EIF2AK4 SEL1L DHX40 FER PIGN SLC38A2 FAM114A2 TBC1D23 CAND1 CLCN3 NAA30 ADAM9 SMAD9 CDC27 DDO ZFYVE9 PRRG1
ARHGEF12 CALD1 USP25 TRIP11 UBR3 SH3D19 TARS1 CANX ZMPSTE24 RDX HSDL2 BTBD1 MPDZ KIDINS220 FZD6 ZFR ATP6V1C1 FOCAD ZZZ3 MIB1 ATL3 FPGT GUCY1A1 SEC23IP COPB1
USO1 GOPC NFIB WDR43 SLC35A5 CADPS2 AHCTF1 MCTP1 MAGT1 HECTD2 ITGAV NRSN1 CAPZA2 ZYG11B SEPTIN10 IARS1 SPRED1 RAB11A EPRS1 ARPIN RPE NFIA FKBP9 FKTN PCDHB5
RANBP17 LRCH2 GOLGA4 PREPL NDUFS1 ATMIN IPO8 PIGK NARS1 GTF3C3 FNDC3A QKI GSR RNF148 ENAH COL4A5 ZNF728 CTTN ROCK2 EPB41L2 RASSF8 SCOC ARHGEF37 CFAP97 KLHL23
GNG12 KIAA1143 FBXL3 EML1 CCDC149 CCNG1 TRAM1L1 ANKRD50 SETD3 TNPO1 EXD2 CALU PTPN14 MID1 C1orf21 FERMT2 KIFBP PJA2 CALHM5 FASTKD2 MAGI1 EFNB2 PTPN11 NECTIN3 RNF217
ANKRD28 LAMA3 KTN1 CNN3 WDR3 KLHL9 ADGRA3 GFM1 NUDT12 IL6ST ARHGAP5 FGD4 MATCAP2 MAOA RAB10 SLC39A9 DHX32 ZNF189 RARS1 TMEM263 STX3 NEDD1 DNM1L CTNNA1 LAYN
BCAP29 HACD3 SCHIP1 ASAP2 ZFHX4 PLCB1 PRTFDC1 CARNMT1 LIMA1 HSPA13 GPRASP3 CKAP5 KPNA3 GTF2A1 OSBPL1A EIF2S1 ELAPOR2 FAT4 IPO7 RP11-382A20.3 SYNCRIP ARHGAP29 SMAD5 ARL15 ZFPM2
RASAL2 ASCC3 GALNT1 OSCP1 CEP70 IPO5 PGM2 BNIP3L NUDT21 PCYOX1 PAFAH1B2 DST PPP2CB APC APP DDX21 GOLGA5 XRN2 CD9 METTL27 PRKAR1A TPR RAP2A TUSC3 GHR
EID1 RSPRY1 PLS3 RP11-365D23.4 RP11-546B8.3 CTNND1 PRKAR2A PRUNE2 PAIP1 LAMC1 EMCN CCT5 MAML3 TRAK2 GFM2 SMAD6 TOR1AIP2 PHKB XPOT OACYLP KIF13A POLR2M CORO1C PIK3R3 LEPR
